GO term: neural retina development
Species: Xenopus laevis
Database: Gene Ontology annotations
Description: The progression of the neural retina over time from its initial formation to the mature structure. The neural retina is the part of the retina that contains neurons and photoreceptor cells.
Identifier: GO:0003407
Parent terms: is a animal gross anatomical part developmental process; part of retina development in camera-type eye
Child terms with annotated genes: retina layer formation (3); amacrine cell differentiation (2); retinal bipolar neuron differentiation (1); camera-type eye photoreceptor cell differentiation (1)
Aspect: biological process
Evidence codes: IEA electronic annotation

Genes annotated directly (2):
- atoh7.L (atonal bHLH transcription factor 7 L homeolog): acts upstream of or within, IEA
- atoh7.S (atonal bHLH transcription factor 7 S homeolog): acts upstream of or within, IEA

Further genes annotated to more specific terms (6):
- ctnnb1.S (catenin beta 1 S homeolog)
- lhx1.L (LIM homeobox 1 L homeolog)
- vsx1.L (visual system homeobox 1 L homeolog)
- nde1.S (nudE neurodevelopment protein 1 S homeolog)
- foxn4.S (forkhead box N4 S homeolog)
- neurod4.L (neuronal differentiation 4 L homeolog)
